primitive streak formation (GO:0090009)
Rattus norvegicus, miEAA, GO Annotations indirect mature

microRNAs (1):
- rno-miR-133a-5p
